Gene list: Leukocyte adhesion deficiency type II ORPHA:99843
Species: Homo sapiens
Database: Enrichr library Orphanet Augmented 2021
Set type: genes associated with a disease
Resource: http://www.orphadata.org/

Genes (101):
- MYDGF (myeloid derived growth factor)
- SNAPC2 (small nuclear RNA activating complex polypeptide 2)
- INTS5 (integrator complex subunit 5)
- DAP (death associated protein)
- ZFPL1 (zinc finger protein like 1)
- PGAP6 (post-GPI attachment to proteins 6)
- LMAN2 (lectin, mannose binding 2)
- TMEM115 (transmembrane protein 115)
- CORO1B (coronin 1B)
- TSPAN17 (tetraspanin 17)
- PLOD3 (procollagen-lysine,2-oxoglutarate 5-dioxygenase 3)
- CDK2AP2 (cyclin dependent kinase 2 associated protein 2)
- SLC35A2 (solute carrier family 35 member A2)
- SCYL1 (SCY1 like pseudokinase 1)
- ZDHHC12 (zDHHC palmitoyltransferase 12)
- SLC4A2 (solute carrier family 4 member 2)
- FBXL6 (F-box and leucine rich repeat protein 6)
- LMF2 (lipase maturation factor 2)
- ZBTB45 (zinc finger and BTB domain containing 45)
- P4HB (prolyl 4-hydroxylase subunit beta)
- COASY (Coenzyme A synthase)
- SLC25A1 (solute carrier family 25 member 1)
- SLC16A13 (solute carrier family 16 member 13)
- ARHGDIA (Rho GDP dissociation inhibitor alpha)
- GNB2 (G protein subunit beta 2)
- NAGLU (N-acetyl-alpha-glucosaminidase)
- SDF4 (stromal cell derived factor 4)
- GFUS (GDP-L-fucose synthase)
- PREB (prolactin regulatory element binding)
- ZNF408 (zinc finger protein 408)
- RPUSD1 (RNA pseudouridine synthase domain containing 1)
- BET1L (Bet1 golgi vesicular membrane trafficking protein like)
- RCE1 (Ras converting CAAX endopeptidase 1)
- SLC52A2 (solute carrier family 52 member 2)
- ETHE1 (ETHE1 persulfide dioxygenase)
- RASSF7 (Ras association domain family member 7)
- SIRT6 (sirtuin 6)
- HPS6 (HPS6 biogenesis of lysosomal organelles complex 2 subunit 3)
- ADCK5 (aarF domain containing kinase 5)
- YIPF2 (Yip1 domain family member 2)
- TMEM214 (transmembrane protein 214)
- HGH1 (HGH1 cochaperone)
- PIGT (phosphatidylinositol glycan anchor biosynthesis class T)
- GPAA1 (glycosylphosphatidylinositol anchor attachment 1)
- RAB1B (RAB1B, member RAS oncogene family)
- SLC38A10 (solute carrier family 38 member 10)
- IFRD2 (interferon related developmental regulator 2)
- POR (cytochrome p450 oxidoreductase)
- REEP4 (receptor accessory protein 4)
- SLC35B2 (solute carrier family 35 member B2)
- ACP2 (acid phosphatase 2, lysosomal)
- ZBTB42 (zinc finger and BTB domain containing 42)
- RELA (RELA proto-oncogene, NF-kB subunit)
- MOGS (mannosyl-oligosaccharide glucosidase)
- DNPEP (aspartyl aminopeptidase)
- NCLN (nicalin)
- B4GALT7 (beta-1,4-galactosyltransferase 7)
- TEX261 (testis expressed 261)
- CIB1 (calcium and integrin binding 1)
- SLC39A7 (solute carrier family 39 member 7)
- SCAMP2 (secretory carrier membrane protein 2)
- CANT1 (calcium activated nucleotidase 1)
- LYPLA2 (lysophospholipase 2)
- JOSD2 (Josephin domain containing 2)
- SYVN1 (synoviolin 1)
- TMED9 (transmembrane p24 trafficking protein 9)
- DPAGT1 (dolichyl-phosphate N-acetylglucosaminephosphotransferase 1)
- DOLK (dolichol kinase)
- YIF1A (Yip1 interacting factor homolog A, membrane trafficking protein)
- LASP1 (LIM and SH3 protein 1)
- SURF4 (surfeit 4)
- HM13 (histocompatibility minor 13)
- CHPF2 (chondroitin polymerizing factor 2)
- RBM42 (RNA binding motif protein 42)
- EFNA4 (ephrin A4)
- C11orf24 (chromosome 11 open reading frame 24)
- FAM174C (family with sequence similarity 174 member C)
- TP53I13 (tumor protein p53 inducible protein 13)
- SLC35C1 (solute carrier family 35 member C1)
- HECTD3 (HECT domain E3 ubiquitin protein ligase 3)
- SDF2L1 (stromal cell derived factor 2 like 1)
- SEC61A1 (SEC61 translocon subunit alpha 1)
- ZNHIT2 (zinc finger HIT-type containing 2)
- RPS6KA4 (ribosomal protein S6 kinase A4)
- ALG3 (ALG3 alpha-1,3- mannosyltransferase)
- TMEM150A (transmembrane protein 150A)
- RNF26 (ring finger protein 26)
- PSKH1 (protein serine kinase H1)
- RNPEP (arginyl aminopeptidase)
- ASL (argininosuccinate lyase)
- GFER (growth factor, augmenter of liver regeneration)
- CISD3 (CDGSH iron sulfur domain 3)
- TRAF7 (TNF receptor associated factor 7)
- FPGS (folylpolyglutamate synthase)
- GMPPA (GDP-mannose pyrophosphorylase A)
- CPTP (ceramide-1-phosphate transfer protein)
- SLC61A1 (solute carrier family 61 member 1)
- AGPAT2 (1-acylglycerol-3-phosphate O-acyltransferase 2)
- ATG101 (autophagy related 101)
- DPP3 (dipeptidyl peptidase 3)
- CHMP1A (charged multivesicular body protein 1A)
